Organism: Homo sapiens
Source: miEAA, miRTarBase mature

microRNAs (94):
hsa-miR-1207-3p, hsa-miR-1226-5p, hsa-miR-1236-3p, hsa-miR-1237-3p, hsa-miR-1248, hsa-miR-125a-5p, hsa-miR-125b-5p, hsa-miR-1277-5p, hsa-miR-1299, hsa-miR-1303, hsa-miR-141-5p, hsa-miR-149-5p, hsa-miR-193b-5p, hsa-miR-197-3p, hsa-miR-1976, hsa-miR-198, hsa-miR-2054, hsa-miR-211-3p, hsa-miR-2277-3p, hsa-miR-25-5p, hsa-miR-302c-5p, hsa-miR-3064-5p, hsa-miR-3125, hsa-miR-3149, hsa-miR-3153,
hsa-miR-3157-3p, hsa-miR-3182, hsa-miR-3183, hsa-miR-345-3p, hsa-miR-3616-3p, hsa-miR-3651, hsa-miR-3660, hsa-miR-3663-5p, hsa-miR-3667-3p, hsa-miR-3686, hsa-miR-371a-5p, hsa-miR-371b-5p, hsa-miR-372-5p, hsa-miR-373-5p, hsa-miR-378a-5p, hsa-miR-3912-5p, hsa-miR-3916, hsa-miR-411-5p, hsa-miR-4279, hsa-miR-4319, hsa-miR-433-5p, hsa-miR-4448, hsa-miR-4487, hsa-miR-4526, hsa-miR-4645-5p,
hsa-miR-4662a-5p, hsa-miR-4673, hsa-miR-4710, hsa-miR-4716-5p, hsa-miR-4721, hsa-miR-4722-3p, hsa-miR-4723-3p, hsa-miR-4730, hsa-miR-4732-3p, hsa-miR-4778-5p, hsa-miR-4794, hsa-miR-483-5p, hsa-miR-484, hsa-miR-498-5p, hsa-miR-5189-3p, hsa-miR-520a-5p, hsa-miR-525-5p, hsa-miR-553, hsa-miR-5584-5p, hsa-miR-583, hsa-miR-6131, hsa-miR-616-5p, hsa-miR-6504-5p, hsa-miR-6515-3p, hsa-miR-664a-5p,
hsa-miR-670-5p, hsa-miR-6727-3p, hsa-miR-6733-5p, hsa-miR-6734-3p, hsa-miR-6739-5p, hsa-miR-6747-3p, hsa-miR-6755-3p, hsa-miR-6769b-3p, hsa-miR-6800-3p, hsa-miR-6821-3p, hsa-miR-6832-5p, hsa-miR-6843-3p, hsa-miR-6848-3p, hsa-miR-6859-5p, hsa-miR-6861-3p, hsa-miR-6868-3p, hsa-miR-7160-3p, hsa-miR-7845-5p, hsa-miR-874-3p

microRNA set: BACE2
